GO0017091 au rich element binding
Mus musculus, miEAA, miRWalk GO mature

microRNAs (9):
- mmu-miR-141-3p
- mmu-miR-362-5p
- mmu-miR-124-3p
- mmu-miR-29a-3p
- mmu-miR-758-3p
- mmu-miR-375-3p
- mmu-miR-30e-5p
- mmu-miR-340-5p
- mmu-miR-181a-5p
